Hydrochlorothiazide
Homo sapiens, Harmonizome dataset CTD Gene-Chemical Interactions

Link: http://ctdbase.org/detail.go?type=chem&acc=D006852
Set type: chemical
Association: gene-chemical associations by manual literature curation
Measurement: association by literature curation

Genes (15):
REN, PCNA, RAMP2, SERPINE1, CDKN2A, ABCC4, AVP, AQP2, SLC22A6, ATP6V1B1, CAT, PTGS2, NOS3, CDKN1B, RAMP3
